Organism: Bos taurus
Source: Gene Ontology annotations
Aspect: molecular function
Evidence codes: IBA biological aspect of ancestor

Genes annotated directly (1):
- GNAO1 (G protein subunit alpha o1): enables, IBA

GO term: mu-type opioid receptor binding
Binding to a mu-type opioid receptor.
Identifier: GO:0031852
Parent terms: is a opioid receptor binding
